fructose 6-phosphate aldolase activity
Aspergillus nidulans FGSC A4, Gene Ontology annotations

Catalysis of the reaction: D-fructose-6-phosphate = dihydroxyacetone + D-glyceraldehyde-3-phosphate.

Identifier: GO:0097023
Parent terms: is a aldehyde-lyase activity
Aspect: molecular function
Evidence codes: IEA electronic annotation

Genes annotated directly (1):
- ANIA_10282 (damage-control phosphatase ARMT1 family protein): enables, IEA
